Organism: Homo sapiens
Source: Enrichr library GWAS Catalog 2025
Set type: genes mapped to variants associated with a trait
Resource: https://www.ebi.ac.uk/gwas

Genes (9):
- SCARA5 (scavenger receptor class A member 5)
- FAM216B (family with sequence similarity 216 member B)
- KBTBD11 (kelch repeat and BTB domain containing 11)
- CEMIP2 (cell migration inducing hyaluronidase 2)
- OTOP1 (otopetrin 1)
- HELQ (helicase, POLQ like)
- EPSTI1 (epithelial stromal interaction 1)
- HPSE (heparanase)
- SNX16 (sorting nexin 16)

Set: AGE-RELATED COGNITIVE DECLINE (EXECUTIVE FUNCTION) (SLOPE OF Z-SCORES)
